Phenotype: pronephros
Species: Danio rerio
Database: ZFIN single-gene phenotypes, by affected structure or process
Description: The embryonic kidney, present at the level of the third somite, is composed of two glomeruli fused at the midline, two pronephric tubules, and paired bilateral pronephric ducts that modify the composition of the blood filtrate before delivering it to the cloaca for excretion.
Identifier: ZFA:0000151
Synonyms: embryonic kidney; pronephric nephron
Parent terms: is a anatomical entity; is a cavitated compound organ; part of renal system; part of pleuroperitoneal region
Child terms with annotated genes: pronephric duct (214); interrenal primordium (10); pronephric glomerulus (133); pronephric tubule (97); pronephric glomerular capsule (6); pronephric capsular space (10)
Aspect: zebrafish anatomy

Genes whose perturbation gives this phenotype (242):
- notch3: (cellular quality) WT + MO4-notch3 ZDB-PUB-070212-38
- prkci: (quality) prkci<m567/m567> (AB) ZDB-PUB-060503-2
- nme3 (NME/NM23 nucleoside diphosphate kinase 3): (cystic) li1Tg + MO1-nme3 ZDB-PUB-180817-1; (cystic) WT + CRISPR1-nme3 ZDB-PUB-180817-1; (cystic) li1Tg + MO2-nme3 ZDB-PUB-180817-1
- wnt5a: (cilium disorganized) li1Tg + MO2-wnt5a ZDB-PUB-141123-7
- g6pd: (edematous) WT + MO1-g6pd + MO2-g6pd ZDB-PUB-130429-3
- nphp4: (cilium decreased length) hsc5Tg + MO1-nphp4 ZDB-PUB-220429-16; (cystic) zf106Tg + MO1-nphp4 ZDB-PUB-110518-11; (cystic) WT + MO2-nphp4 ZDB-PUB-110518-11; 5 more
- daam1a: (morphology) WT + MO3-daam1a ZDB-PUB-110803-42
- efhc2 (EF-hand domain containing 2): (multi-ciliated epithelial cell decreased distribution) WT + MO1-efhc2 ZDB-PUB-181024-6; (multi-ciliated epithelial cell decreased amount) WT + MO2-efhc2 ZDB-PUB-181024-6; (decreased functionality) WT + MO1-efhc2 ZDB-PUB-181024-6; 1 more
- nek1: (cilium decreased length) cu3Tg + MO1-nek1 ZDB-PUB-170214-152
- nek8: (cystic) li1Tg + MO1-nek8 ZDB-PUB-130710-56; (cystic) TL + MO1-nek8 ZDB-PUB-021112-4; (cystic) TL + MO2-nek8 ZDB-PUB-021112-4
- tfap2a: (distal region decreased amount) TU + MO4-tfap2a ZDB-PUB-190605-5; (distal region decreased distribution) tfap2a<nt30/nt30> ZDB-PUB-190605-5; (distal region decreased amount) tfap2a<nt30/nt30> ZDB-PUB-190605-5; 1 more
- epb41l5: (quality) epb41l5<b882/b882> (TU) ZDB-PUB-060503-2
- tbx5a: (anatomical region mislocalised) AB + MO2-tbx5a ZDB-PUB-181212-15; (increased amount) AB + MO2-tbx5a ZDB-PUB-181212-15
- ncapg2: (hypoplastic) WT + MO1-ncapg2 ZDB-PUB-190105-10; (aplastic) WT + MO1-ncapg2 ZDB-PUB-190105-10; (aplastic) WT + CRISPR1-ncapg2 ZDB-PUB-190105-10; 1 more
- blp: (cystic) blp<m348> (AB) ZDB-PUB-990105-3; (quality) blp<m348> (AB) ZDB-PUB-060503-2
- smad5: (increased width) smad5<dty40/dty40> (TU) ZDB-PUB-970210-7
- ttc4: (cystic) WT + MO1-ttc4 ZDB-PUB-150411-2
- nphs1: (glomerular filtration decreased process quality) uf4Tg + MO1-nphs1 + MO4-tp53 ZDB-PUB-231107-6
- rac1b: (cystic) AB/TL + MO1-rac1b ZDB-PUB-141218-8; (cystic) li1Tg + MO1-rac1b ZDB-PUB-141218-8
- shy: (cystic) shy<tf214a/tf214a> ZDB-PUB-970210-25; (cystic) shy<tf214a/tf214a> ZDB-PUB-070629-15
- agbl5: (motile cilium paralysed) WT + MO2-agbl5 ZDB-PUB-140513-128; (cystic) WT + MO2-agbl5 ZDB-PUB-140513-128; (motile cilium decreased coordination) WT + MO2-agbl5 ZDB-PUB-140513-128; 1 more
- cfap53: (cilium decreased amount) cfap53<zf677/zf677> ZDB-PUB-151106-10; (cilium decreased length) cfap53<zf677/zf677> ZDB-PUB-151106-10; (cilium decreased length) cfap53<zf676/zf676> ZDB-PUB-151106-10; 1 more
- mns1: (cystic) AB + MO2-mns1 ZDB-PUB-140821-3
- unm_tf206: (cystic) unm_tf206<tf206/tf206> ZDB-PUB-970210-25; (quality) unm_tf206<tf206> ZDB-PUB-060503-2
- ezh2: (decreased distribution) ezh2<ul2/ul2> ZDB-PUB-241003-9
- pcdh8.1: (cystic) WT + MO1-pcdh8 ZDB-PUB-090518-16
- cfap161: (outer dynein arm absent) AB/TU + MO1-cfap161 ZDB-PUB-131108-21; (cilium-dependent cell motility decreased process quality) AB/TU + MO1-cfap161 ZDB-PUB-131108-21; (cilium paralysed) AB/TU + MO1-cfap161 ZDB-PUB-131108-21
- schip1 (schwannomin interacting protein 1): (absent) ki1Tg + MO1-schip1 ZDB-PUB-150326-1; (has fewer parts of type cell) WT + MO1-schip1 ZDB-PUB-150326-1
- bnc2: (cystic) li1Tg + MO1-bnc2 ZDB-PUB-190507-29
- ponzr1: (anterior region deformed) WT + MO2-ponzr1 ZDB-PUB-120127-1; (anterior region deformed) WT + MO1-ponzr1 ZDB-PUB-120127-1
- sdccag8: (cystic) WT + MO1-sdccag8 ZDB-PUB-100929-19
- bbs9: (cystic) WT + MO4-bbs9 ZDB-PUB-150306-2
- ninl: (cystic) li1Tg + MO1-ninl ZDB-PUB-151021-1; (cystic) WT + MO1-ninl ZDB-PUB-151021-1
- cldn5a: (cystic) WT + MO1-cldn5a ZDB-PUB-090429-8
- hnf1ba: (cystic) hnf1ba<hi548Tg/hi548Tg> ZDB-PUB-040708-1; (quality) hnf1ba<hi1843Tg> ZDB-PUB-060503-2; (quality) hnf1ba<hi548Tg> ZDB-PUB-060503-2; 3 more
- aifm3: (decreased length) zf34Tg + MO1-aifm3 ZDB-PUB-170126-3
- chrd: (ventral region increased width) chrd<tm84/tm84> ZDB-PUB-970210-8
- appl1: (apoptotic) WT + MO1-appl1 ZDB-PUB-080506-13
- pacs1a: (cystic) WT + MO1-pacs1a ZDB-PUB-080422-5
- dync2i2: (cystic) WT + MO1-dync2i2 ZDB-PUB-090601-13
- poc1b: (cystic) WT + MO1-poc1b ZDB-PUB-091221-11; (cystic) AB/TU + MO1-poc1b ZDB-PUB-140722-9; (cystic) AB/TU + MO2-poc1b ZDB-PUB-140722-9; 1 more
- traf7 (TNF receptor-associated factor 7): (cystic) sd2Tg/sd2Tg; zn1Tg/zn1Tg + MO1-traf7 ZDB-PUB-230413-50
- med12: (quality) med12<y81/y81> ZDB-PUB-060503-2; (quality) med12<y82/y82> ZDB-PUB-060503-2
- tsc1a: (cystic) WT + MO1-tsc1a ZDB-PUB-081121-7; (cystic) li1Tg + MO1-tsc1a ZDB-PUB-170805-18
- cfap298: (quality) cfap298<tm304> ZDB-PUB-060503-2; (cystic) cfap298<tm304/tm304> ZDB-PUB-080124-12; (cystic) WT + MO3-cfap298 ZDB-PUB-160226-23; 2 more
- ift88: (cilium decreased length) ift88<unspecified/unspecified> ZDB-PUB-070907-22; (cystic) ift88<tz288/tz288> ZDB-PUB-080527-11; (cystic) ift88<tz288/tz288> ZDB-PUB-221220-6; 8 more
- si:ch211-71m22.1: (cystic) AB + MO1-si:ch211-71m22.1 ZDB-PUB-140821-3
- wtip: (anterior region dilated) AB + MO2-wtip ZDB-PUB-121210-8; (cystic) AB + MO2-wtip ZDB-PUB-121210-8; (motile cilium immobile) AB + MO2-wtip ZDB-PUB-121210-8; 2 more
- sos2: (decreased functionality) WT + MO1-sos2 ZDB-PUB-161207-4; (spatial pattern) WT + MO1-sos2 ZDB-PUB-161207-4
- dync2li1: (cystic) WT + MO1-dync2li1 ZDB-PUB-090601-13
- kcnj10a: (decreased functionality) TL + MO1-kcnj10a ZDB-PUB-130402-14
- unm_tq254: (quality) unm_tq254<tq254> ZDB-PUB-060503-2
- ift46: (cystic) AB + MO1-ift46 ZDB-PUB-210720-18; (cystic) WT + MO2-ift46 ZDB-PUB-150301-13
- ift27: (cystic) WT + MO1-ift27 ZDB-PUB-140410-13; (cystic) AB/TU + MO1-ift27 ZDB-PUB-111129-9
- cnnm2b: (cystic) TL + MO1-cnnm2b ZDB-PUB-140513-217
- mir34b: (epithelial cell shortened) WT + MO1-mir34b ZDB-PUB-130703-10; (epithelial cell physical object quality) WT + MO1-mir34b ZDB-PUB-130703-10
- crk: (morphology) TU + CRISPR1-crk + CRISPR2-crk + CRISPR3-crk + CRISPR4-crk ZDB-PUB-200615-13
- atp6v0d1: (cystic) WT + MO1-atp6v0d1 ZDB-PUB-110817-6
- bbs1: (cystic) li1Tg + MO2-bbs1 ZDB-PUB-131025-1
- osr1: (decreased size) AB + MO1-osr1 ZDB-PUB-061020-6; (decreased distribution) osr1<zf3911/zf3911> ZDB-PUB-221115-26; (morphology) AB/TU + MO2-osr1 ZDB-PUB-080915-23; 2 more
- orc1: (cystic) li1Tg + MO1-orc1 ZDB-PUB-190131-3
- cdx4: (quality) cdx4<hi2617Tg> ZDB-PUB-060503-2; (quality) cdx4<hi2188aTg> ZDB-PUB-060503-2; (cystic) cdx4<hi2092Tg/hi2092Tg> ZDB-PUB-040708-1; 1 more
- znf703: (cystic) WT + MO1-znf703 ZDB-PUB-150904-15; (motile cilium decreased amount) WT + MO1-znf703 ZDB-PUB-150904-15
- pam: (ciliary basal body mislocalised) pam<mbg5/mbg5> ZDB-PUB-180316-2; (ciliary membrane absent) pam<mbg5/mbg5> ZDB-PUB-180316-2; (cilium decreased amount) pam<mbg5/mbg5> ZDB-PUB-180316-2; 3 more
- cep20: (cystic) AB + MO2-cep20 ZDB-PUB-181127-82; (cystic) cep20<zf3083/zf3083> ZDB-PUB-181127-82; (cystic) AB + MO1-cep20 ZDB-PUB-181127-82
- orc4 (origin recognition complex, subunit 4): (cystic) li1Tg + MO1-orc4 ZDB-PUB-190131-3
- pard6gb: (cystic) WT + MO2-pard6gb + MO4-tp53 ZDB-PUB-110602-26
- ift20: (cystic) TU + MO1-ift20 ZDB-PUB-191231-30
- bzj: (quality) bzj<m453> (AB) ZDB-PUB-060503-2; (cystic) bzj<m453> (AB) ZDB-PUB-990105-3; (cystic) bzj<m527> (AB) ZDB-PUB-990105-3; 1 more
- odad3: (outer dynein arm absent) odad3<ts272/ts272> ZDB-PUB-140906-2; (cystic) WT + MO2-odad3 ZDB-PUB-131024-15; (dilated) WT + MO2-odad3 ZDB-PUB-131024-15; 2 more
- ift38: (quality) cluap1<hi3959aTg> ZDB-PUB-060503-2; (cystic) AB/TU + MO3-cluap1 ZDB-PUB-111129-9; (cystic) cluap1<hi3959aTg/hi3959aTg> (AB/TU) ZDB-PUB-111129-9; 1 more
- greb1l: (morphology) WT + MO1-greb1l ZDB-PUB-170726-13; (dilated) greb1l<sa1260/sa1260> ZDB-PUB-170726-13; (morphology) WT + CRISPR1-greb1l ZDB-PUB-170726-13; 2 more
- fat1a: (cystic) WT + MO1-fat1a ZDB-PUB-090518-16; (cystic) li1Tg + MO1-fat1a ZDB-PUB-160226-20
- elmo1: (cystic) AB/TL + MO2-elmo1 ZDB-PUB-141218-8; (cilium assembly decreased process quality) AB/TL + MO2-elmo1 ZDB-PUB-141218-8; (apoptotic process increased occurrence) li1Tg + CRISPR1-elmo1 ZDB-PUB-161117-3; 1 more
- jade1: (cystic) WT + MO2-jade1 ZDB-PUB-120604-8
- rer1: (cilium decreased length) AB + MO3-rer1 ZDB-PUB-130403-6; (cilium decreased length) AB + MO1-rer1 ZDB-PUB-130403-6; (cilium decreased length) AB + MO2-rer1 ZDB-PUB-130403-6
- ccdc40: (quality) ccdc40<tm138a/tm138a> ZDB-PUB-060503-2; (quality) ccdc40<tl215/tl215> ZDB-PUB-060503-2; (cystic) ccdc40<to237b/to237b> ZDB-PUB-080124-12; 12 more
- gldc: (apoptotic process increased process quality) WT + MO1-gldc + MO2-gldc ZDB-PUB-221224-9
- slc41a1: (cystic) WT + MO1-slc41a1 ZDB-PUB-130610-43
- brd2a: (decreased distribution) AB + MO3-brd2a ZDB-PUB-170528-4
- enosf1: (deformed) WT + MO2-enosf1 ZDB-PUB-111011-17; (deformed) WT + MO1-enosf1 ZDB-PUB-111011-17
- nphp1: (cystic) li1Tg + MO1-nphp1 + MO4-tp53 ZDB-PUB-190418-20
- jnr: (cystic) jnr<m304> (AB) ZDB-PUB-990105-3; (quality) jnr<m304> (AB) ZDB-PUB-060503-2
- dnaaf4: (cystic) AB + MO1-dnaaf4 ZDB-PUB-130607-13; (cystic) AB + MO2-dnaaf4 ZDB-PUB-130607-13; (cystic) WT + MO3-dnaaf4 + MO4-dnaaf4 ZDB-PUB-130805-19; 7 more
- slc20a1a: (cystic) li1Tg + MO1-slc20a1a ZDB-PUB-200828-26
- epor (erythropoietin receptor): (decreased functionality) li1Tg + MO1-epor ZDB-PUB-171206-3; (decreased functionality) li1Tg + CRISPR1-epor ZDB-PUB-171206-3; (apoptotic process increased occurrence) li1Tg + MO1-epor ZDB-PUB-171206-3; 2 more
- dnai4: (epithelial cilium movement involved in extracellular fluid movement asynchronous) WT + MO2-dnai4 ZDB-PUB-180731-13; (cystic) WT + MO2-dnai4 ZDB-PUB-180731-13; (cilium paralysed) WT + MO1-dnai4 ZDB-PUB-180731-13; 3 more
- cbl (Cbl proto-oncogene): (monocyte increased amount) cbl<rj32/rj32> (TU) ZDB-PUB-150625-8
- camk2g1: (anterior region truncated) WT + MO1-camk2g1 ZDB-PUB-110719-12; (anterior region structure) WT + MO1-camk2g1 ZDB-PUB-110719-12; (cystic) WT + MO1-camk2g1 ZDB-PUB-110719-12
- daw1: (cystic) AB + MO2-daw1 ZDB-PUB-100625-18; (cystic) AB + MO1-daw1 ZDB-PUB-100625-18
- invs: (cystic) WT + MO1-invs ZDB-PUB-160226-23; (cystic) zf106Tg + MO2-invs ZDB-PUB-110518-11
- ttc12: (cilium decreased amount) AB + MO1-ttc12 ZDB-PUB-221024-1
- tbx2a: (posterior region decreased distribution) TU + MO4-tbx2a ZDB-PUB-161115-5
- cdc14b: (cystic) WT + MO1-cdc14b ZDB-PUB-110103-5
- cep290 (centrosomal protein 290): (cystic) WT + MO5-cep290 ZDB-PUB-080902-6; (cilium absent) cep290<fb208/fb208> (AB/TU) ZDB-PUB-210623-4; (cilium absent) AB/TU + MO7-cep290 ZDB-PUB-210623-4
- fn1a: (spatial pattern) fn1a<tl43c/tl43c> ZDB-PUB-240907-9; (decreased distribution) fn1a<tl43c/tl43c> ZDB-PUB-240907-9
- pheta1: (cilium decreased length) pheta1<vt2/vt2> ZDB-PUB-200403-16; (cilium decreased amount) pheta1<vt2/vt2> ZDB-PUB-200403-16; (decreased functionality) pheta1<umc401/umc401> (AB) ZDB-PUB-211025-15; 1 more
- unm_tp202: (quality) unm_tp202<tp202> ZDB-PUB-060503-2
- pacs2: (cystic) WT + MO1-pacs2 ZDB-PUB-080422-5
- bcs: (quality) bcs<m620> (AB) ZDB-PUB-060503-2; (cystic) bcs<m620> (AB) ZDB-PUB-990105-3
- pkd2: (cystic) AB + MO3-pkd2 ZDB-PUB-140101-18; (cystic) AB/TU + MO3-pkd2 ZDB-PUB-091215-49; (cystic) WT + MO3-pkd2 ZDB-PUB-190612-6; 18 more
- kif14: (distal region increased amount) kif14<sa24165/sa24165>; zf106Tg ZDB-PUB-181103-10; (proximal region increased amount) kif14<sa24165/sa24165>; li1Tg ZDB-PUB-181103-10
- tbx16 (T-box transcription factor 16): (cell increased amount) tbx16<b104/b104> ZDB-PUB-130909-3; (increased amount) tbx16<b104/b104> ZDB-PUB-170712-14; (malformed) tbx16<unspecified/unspecified> ZDB-PUB-090106-43; 1 more
- pax2a: (quality) pax2a<ty22b/ty22b> ZDB-PUB-060503-2; (absent) pax2a<tu29a/tu29a> ZDB-PUB-970210-25; (quality) pax2a<th44/th44> ZDB-PUB-060503-2; 10 more
- arl15b: (cystic) TL + MO2-arl15b ZDB-PUB-171103-12; (cystic) TL + MO1-arl15b ZDB-PUB-171103-12
- pde1a: (cystic) WT + MO4-pde1a ZDB-PUB-140513-205; (cystic) WT + MO3-pde1a ZDB-PUB-140513-205; (cystic) WT + MO1-pde1a ZDB-PUB-140513-205; 1 more
- flncb: (cystic) WT + MO1-flncb ZDB-PUB-111130-10
- ppargc1a: (cystic) ppargc1a<sa13186/sa13186> (TU) ZDB-PUB-201120-93; (cilium decreased length) TU + MO1-ppargc1a ZDB-PUB-201120-93; (cilium assembly decreased process quality) TU + MO1-ppargc1a ZDB-PUB-201120-93; 12 more
- shank3b: (cystic) WT + MO1-shank3b ZDB-PUB-090429-8
- cspp1a: (cystic) li3Tg + MO2-cspp1a ZDB-PUB-140220-20; (cystic) li3Tg + MO1-cspp1a ZDB-PUB-140220-20
- tmc5: (cystic) AB + MO1-tmc5 ZDB-PUB-140821-3
- dynlt2b: (cystic) WT + MO1-dynlt2b + MO4-tp53 ZDB-PUB-170214-174
- inf2: (morphology) WT + MO1-inf2 ZDB-PUB-150619-3; (immature) WT + MO1-inf2 ZDB-PUB-150619-3
- ocrl: (endocytic recycling process quality) ocrl<umc5Tg/umc5Tg> ZDB-PUB-150404-4; (anterior region cystic) AB/TL + MO3-ocrl ZDB-PUB-120111-34; (endocytosis decreased process quality) ocrl<umc5Tg/umc5Tg> ZDB-PUB-150404-4; 4 more
- ezrb: (cystic) li1Tg + MO2-ezrb ZDB-PUB-141218-8; (cilium assembly decreased process quality) AB/TL + MO2-ezrb ZDB-PUB-141218-8; (cystic) AB/TL + MO2-ezrb ZDB-PUB-141218-8
- wlk: (quality) wlk<m478> (AB) ZDB-PUB-060503-2; (cystic) wlk<m478> (AB) ZDB-PUB-990105-3
- myh9a: (mesangial cell decreased amount) li1Tg + MO1-myh9a ZDB-PUB-110823-5; (capillary loop nephron decreased amount) WT + MO1-myh9a ZDB-PUB-110823-5; (capillary loop nephron closure incomplete) li1Tg + MO1-myh9a ZDB-PUB-110823-5; 1 more
- ift54: (cystic) traf3ip1<tp49d/tp49d> ZDB-PUB-151022-2; (cystic) AB/TU + MO1-traf3ip1 ZDB-PUB-151022-2; (cystic) traf3ip1<m649> (AB) ZDB-PUB-990105-3; 6 more
- septin6: (cystic) WT + MO1-septin6 ZDB-PUB-140402-8; (cystic) WT + MO2-septin6 ZDB-PUB-140402-8
- etv5a: (multi-ciliated epithelial cell differentiation decreased occurrence) WT + MO1-etv5a ZDB-PUB-160202-11; (has fewer parts of type pronephros multi-ciliated epithelial cell) WT + MO1-etv5a ZDB-PUB-160202-11; (decreased distribution) WT + MO1-etv5a ZDB-PUB-160202-11; 1 more
- ccdc28b: (decreased functionality) WT + MO3-ccdc28b ZDB-PUB-121005-23
- odad4: (cystic) WT + MO1-odad4 ZDB-PUB-150411-2
- dnaaf19: (cystic) WT + MO1-dnaaf19 ZDB-PUB-120516-10; (cystic) dnaaf19<tn222a/tn222a> ZDB-PUB-120516-10
- unm_tz214a: (quality) unm_tz214a<tz214a> ZDB-PUB-060503-2; (cystic) unm_tz214a<tz214a/tz214a> ZDB-PUB-970210-25
- clic5b: (cilium decreased amount) AB/TL + MO2-clic5b ZDB-PUB-231018-54; (cystic) li1Tg + MO1-clic5b ZDB-PUB-231018-54; (cilium assembly decreased process quality) AB/TL + MO2-clic5b ZDB-PUB-231018-54; 3 more
- ahi1: (cystic) WT + MO1-ahi1 ZDB-PUB-111013-17; (dilated) WT + MO1-ahi1 ZDB-PUB-111013-17
- crb2b: (cystic) WT + MO1-crb2b ZDB-PUB-090429-8
- tyro3: (decreased functionality) WT + MO1-tyro3 ZDB-PUB-181116-2
- glis2b: (cystic) li1Tg + MO1-glis2b ZDB-PUB-131025-1
- adamts9: (cystic) AB + MO2-adamts9 ZDB-PUB-190105-9; (cystic) AB + MO1-adamts9 ZDB-PUB-190105-9
- cdh6: (epithelial cell morphology) WT + MO1-cdh6 ZDB-PUB-070303-8
- ift57: (cystic) WT + MO4-ift57 ZDB-PUB-080527-11; (cystic) ift57<hi3417Tg/hi3417Tg> ZDB-PUB-081121-7; (cystic) ift57<hi3417Tg/hi3417Tg> ZDB-PUB-080527-11; 2 more
- si:dkey-165a24.9: (cystic) AB + MO1-si:dkey-165a24.9 ZDB-PUB-140821-3
- fxn (frataxin): (multi-ciliated epithelial cell decreased distribution) WT + MO1-fxn ZDB-PUB-250109-59; (cell death increased process quality) WT + MO1-fxn ZDB-PUB-250109-59
- wt1a: (decreased size) WT + MO1-wt1a ZDB-PUB-030408-12; (morphology) WT + MO1-wt1a ZDB-PUB-030408-12
- sim1a (SIM bHLH transcription factor 1a): (lacks all parts of type corpuscles of Stannius) TU + MO2-sim1a ZDB-PUB-141230-12; (lacks all parts of type corpuscles of Stannius) TU + MO1-sim1a ZDB-PUB-141230-12; (lacks all parts of type pronephric proximal straight tubule) TU + MO1-sim1a ZDB-PUB-141230-12; 2 more
- ifl: (quality) ifl<m786> (AB) ZDB-PUB-060503-2; (cystic) ifl<m786> (AB) ZDB-PUB-990105-3
- cldn7b: (decreased functionality) TU + MO1-cldn7b ZDB-PUB-191231-30; (motile cilium curved) TU + MO1-cldn7b ZDB-PUB-191231-30; (establishment of epithelial cell apical/basal polarity decreased process quality) TU + MO1-cldn7b ZDB-PUB-191231-30; 2 more
- ift80: (cystic) WT + MO1-ift80 ZDB-PUB-131119-25; (cystic) WT + MO2-ift80 ZDB-PUB-070504-26; (cystic) WT + MO1-ift80 ZDB-PUB-070504-26
- orc6: (cystic) li1Tg + MO1-orc6 ZDB-PUB-190131-3
- tekt1: (cystic) WT + MO1-tekt1 ZDB-PUB-171110-3; (cystic) li1Tg + MO1-tekt1 ZDB-PUB-171110-3; (epithelial cilium movement involved in extracellular fluid movement decreased process quality) hsc5Tg + MO1-tekt1 ZDB-PUB-171110-3
- slc43a3a: (cystic) AB + MO1-slc43a3a ZDB-PUB-140821-3
- mpzl2b: (basement membrane increased thickness) WT + CRISPR2-mpzl2b + CRISPR3-mpzl2b + CRISPR4-mpzl2b + CRISPR5-mpzl2b ZDB-PUB-220519-10
- wnt8a: (decreased amount) TU + MO1-wnt8a + MO2-wnt8a ZDB-PUB-170401-10
- cst: (quality) cst<m329> (AB) ZDB-PUB-060503-2
- snap29: (decreased length) zf34Tg + CRISPR1-snap29 ZDB-PUB-170126-3; (decreased length) zf34Tg + MO2-snap29 ZDB-PUB-170126-3
- dab2: (anterior region increased amount) ia5Tg/+; zn1Tg/+ + CRISPR1-dab2 ZDB-PUB-160113-5
- crkl: (decreased length) zf34Tg + MO1-crkl ZDB-PUB-170126-3; (decreased length) zf34Tg + CRISPR1-crkl ZDB-PUB-170126-3; (morphology) TU + CRISPR2-crkl + CRISPR3-crkl + CRISPR4-crkl + CRISPR5-crkl ZDB-PUB-200615-13
- ttll6: (cystic) AB/TU + MO2-ttll6 ZDB-PUB-110131-16; (cystic) WT + MO2-ttll6 ZDB-PUB-120117-22
- tmem67: (cystic) WT + MO2-tmem67 ZDB-PUB-130222-10; (cystic) WT + MO1-tmem67 ZDB-PUB-111130-10; (cystic) WT + MO3-tmem67 ZDB-PUB-130222-10
- ift81: (cystic) WT + MO1-ift81 ZDB-PUB-081121-7; (cystic) ift81<hi409Tg/hi409Tg> ZDB-PUB-170502-1; (cystic) ift81<hi409Tg/hi409Tg> ZDB-PUB-040708-1; 3 more
- cyp26a1: (wholly anteriorized) TU + MO1-cyp26a1 ZDB-PUB-160715-7
- nphp3: (cystic) WT + MO1-nphp3 ZDB-PUB-100518-7; (cystic) li1Tg + MO2-nphp3 ZDB-PUB-130710-56
- cd164: (decreased functionality) AB + MO1-cd164 ZDB-PUB-120928-8
- cenpf: (cystic) AB/TL + MO2-cenpf ZDB-PUB-170214-231
- ruvbl1: (quality) ruvbl1<hi1055bTg> ZDB-PUB-060503-2; (cystic) ruvbl1<hi1055bTg/hi1055bTg> ZDB-PUB-040708-1; (cystic) WT + MO3-ruvbl1 ZDB-PUB-040719-10; 2 more
- dnaaf11: (cystic) dnaaf11<tg238a/tg238a> ZDB-PUB-070629-15; (cystic) dnaaf11<hi3308Tg/hi3308Tg> ZDB-PUB-130726-12; (quality) dnaaf11<tg238a> ZDB-PUB-060503-2; 8 more
- etv4: (has fewer parts of type pronephros multi-ciliated epithelial cell) WT + MO2-etv4 ZDB-PUB-160202-11; (multi-ciliated epithelial cell differentiation decreased occurrence) WT + MO2-etv4 ZDB-PUB-160202-11
- ptgs1: (has fewer parts of type pronephros multi-ciliated epithelial cell) TU + MO1-ptgs1 ZDB-PUB-201120-93
- crocc2: (cystic) AB + MO1-crocc2 ZDB-PUB-140821-3
- lrp2a: (decreased functionality) lrp2a<p5bnc/p5bnc> ZDB-PUB-110503-4; (decreased functionality) lrp2a<mw1/mw1> ZDB-PUB-110503-4
- prl: (decreased amount) prl<ihb182/ihb182> ZDB-PUB-160105-3; (decreased amount) prl<ihb183/ihb183> ZDB-PUB-160105-3
- dync2h1: (cystic) WT + MO1-dync2h1 ZDB-PUB-090601-13; (cilium shortened) dync2h1<pd1086/pd1086> ZDB-PUB-131119-2
- tmsb4x: (pronephros development process quality) tmsb4x<zf3474/zf3474> ZDB-PUB-200805-12; (proximal region spatial pattern) tmsb4x<zf3474/zf3474> ZDB-PUB-200805-12; (distal region spatial pattern) tmsb4x<zf3474/zf3474> ZDB-PUB-200805-12
- ift52: (multi-ciliated epithelial cell lacks all parts of type multi-ciliated epithelial cell cilium) ift52<ii003/ii003>; zf106Tg ZDB-PUB-190507-5
- cfl1 (cofilin 1): (decreased functionality) li1Tg + MO1-cfl1 (AB/TU) ZDB-PUB-100929-28
- ift56: (cilium disoriented) AB + MO2-ift56 ZDB-PUB-120702-38; (cilium disorganized) AB + MO2-ift56 ZDB-PUB-120702-38; (cilium shortened) AB + MO2-ift56 ZDB-PUB-120702-38; 3 more
- dzg: (quality) dzg<m605> (AB) ZDB-PUB-060503-2; (cystic) dzg<m605> (AB) ZDB-PUB-990105-3
- wnt3: (distal region disorganized) ki2Tg + MO1-wnt3 ZDB-PUB-150625-6
- ift172: (cystic) WT + MO2-ift172 ZDB-PUB-131119-25; (cystic) WT + MO1-ift172 ZDB-PUB-081121-7; (cystic) ift172<hi2211Tg/hi2211Tg> ZDB-PUB-130726-12; 8 more
- vhl: (decreased functionality) WT + MO2-vhl ZDB-PUB-150722-7; (shape) WT + MO2-vhl ZDB-PUB-150722-7
- zmynd10: (cilium partially paralysed) WT + MO1-zmynd10 ZDB-PUB-130816-3
- sav1: (cystic) WT + MO1-sav1 ZDB-PUB-141105-4
- mustn1a: (cilium curled) AB + MO1-mustn1a ZDB-PUB-140821-3; (ciliary basal body disorganized) AB + MO1-mustn1a ZDB-PUB-140821-3
- prkcsh: (cystic) WT + MO1-prkcsh ZDB-PUB-091023-19
- mecom: (multi-ciliated epithelial cell increased amount) WT + MO3-mecom + MO4-mecom ZDB-PUB-140127-13; (multi-ciliated epithelial cell aggregated) WT + MO3-mecom + MO4-mecom ZDB-PUB-140127-13
- pcm1: (cilium decreased length) TL + MO1-pcm1 ZDB-PUB-120709-4; (cystic) TL + MO1-pcm1 ZDB-PUB-120709-4
- pi4kb: (cilium absence of anatomical entity) pi4kb<zf3540/zf3540> ZDB-PUB-210902-8; (cilium absence of anatomical entity) pi4kb<zf3541/zf3541> ZDB-PUB-210902-8
- tbx5b: (decreased amount) AB + MO1-tbx5b ZDB-PUB-181212-15
- anks6: (cystic) li1Tg + MO1-anks6 ZDB-PUB-130710-56; (cystic) li1Tg + MO2-anks6 ZDB-PUB-130710-56
- oscp1a: (cystic) AB/TL + MO1-oscp1a ZDB-PUB-190517-5
- elovl1b: (decreased functionality) WT + MO1-elovl1b ZDB-PUB-160415-3
- hba: (cystic) hba<m194> (AB) ZDB-PUB-990105-3; (quality) hba<m194> (AB) ZDB-PUB-060503-2
- hdgfl3: (malformed) li1Tg + MO1-hdgfl3 ZDB-PUB-180530-3
- epoa: (decreased functionality) li1Tg + MO1-epoa ZDB-PUB-171206-3; (decreased functionality) li1Tg + CRISPR1-epoa ZDB-PUB-171206-3; (apoptotic process increased occurrence) li1Tg + MO1-epoa ZDB-PUB-171206-3; 1 more
- dkc1: (hypoplastic) dkc1<elu1/elu1> (TU) ZDB-PUB-200620-13
- tmem218: (cystic) li1Tg + MO1-tmem218 + MO4-tp53 (AB/TL) ZDB-PUB-220210-4
- dock1: (cystic) AB/TL + MO4-dock1 ZDB-PUB-141218-8; (cilium assembly decreased process quality) AB/TL + MO4-dock1 ZDB-PUB-141218-8
- kif21a: (glomerular filtration decreased process quality) AB/TL + MO2-kif21a + MO4-tp53 ZDB-PUB-231107-6; (glomerular filtration decreased process quality) uf4Tg + MO1-kif21a + MO4-tp53 ZDB-PUB-231107-6; (glomerular filtration decreased process quality) AB/TL + MO1-kif21a + MO4-tp53 ZDB-PUB-231107-6
- yap1 (Yes1 associated transcriptional regulator): (cystic) zf34Tg + MO2-yap1 ZDB-PUB-150711-6; (cystic) WT + MO1-yap1 ZDB-PUB-090518-16; (cystic) WT + MO2-yap1 ZDB-PUB-150711-6
- ttll3: (cystic) AB/TU + MO3-ttll3 ZDB-PUB-110131-16; (cilium inverted) AB/TU + MO3-ttll3 ZDB-PUB-110131-16; (cilium direction) AB/TU + MO3-ttll3 ZDB-PUB-110131-16
- tbc1d8b: (slit diaphragm decreased amount) tbc1d8b<sa999/sa999> ZDB-PUB-190122-3
- kif3a: (cystic) kif3a<sa1617/sa1617> ZDB-PUB-160730-7; (cilium shortened) kif3a<pd1084/pd1084> ZDB-PUB-131119-2
- si:dkey-26i13.8: (cystic) AB + MO1-si:dkey-26i13.8 ZDB-PUB-140821-3
- dnaaf1: (cystic) dnaaf1<tm317b/tm317b> ZDB-PUB-080124-12; (cilium immobile) dnaaf1<hu255H/hu255H> (TL) ZDB-PUB-080414-5; (axoneme structure) dnaaf1<hu255H/hu255H> (TL) ZDB-PUB-080414-5
- pik3r4: (cystic) AB + MO1-pik3r4 ZDB-PUB-161125-3; (cystic) AB + MO1-pik3r4 + MO4-tp53 ZDB-PUB-161125-3
- ega: (quality) ega<hi2005Tg> ZDB-PUB-060503-2
- scrib: (cystic) WT + MO1-scrib ZDB-PUB-090518-16
- arl13b: (cystic) arl13b<hi459Tg/hi459Tg> ZDB-PUB-091120-47; (cystic) arl13b<hi459Tg/hi459Tg> ZDB-PUB-040708-1; (cystic) WT + MO1-arl13b ZDB-PUB-040719-10; 4 more
- cldn3c: (motile cilium curved) TU + MO1-cldn3c ZDB-PUB-191231-30; (establishment of epithelial cell apical/basal polarity decreased process quality) TU + MO1-cldn3c ZDB-PUB-191231-30; (apical plasma membrane mislocalised) TU + MO1-cldn3c ZDB-PUB-191231-30; 2 more
- fuz: (cystic) WT + MO1-fuz ZDB-PUB-090518-16
- pdx1: (decreased functionality) pdx1<uh10/uh10>; li1Tg ZDB-PUB-220202-28; (renal filtration decreased occurrence) li1Tg + MO1-pdx1 ZDB-PUB-161117-3; (renal filtration decreased occurrence) li1Tg + MO1-pdx1 ZDB-PUB-171206-3
- cetn4: (cystic) WT + MO4-cetn4 ZDB-PUB-111207-3
- dnaaf6 (dynein axonemal assembly factor 6): (cystic) dnaaf6<hi1392Tg/hi1392Tg> ZDB-PUB-181115-16; (cilium movement decreased occurrence) dnaaf6<hi1392Tg/hi1392Tg> ZDB-PUB-181115-16; (cystic) dnaaf6<hi1392Tg/hi1392Tg> ZDB-PUB-040708-1; 4 more
- fermt2: (decreased functionality) lri500Tg + MO3-fermt2 ZDB-PUB-190131-8
- atp1b1a: (decreased functionality) atp1b1a<m14/m14> ZDB-PUB-160531-1
- nup133: (cystic) li1Tg + MO2-nup133 + MO3-nup133 ZDB-PUB-190322-5; (cystic) WT + MO2-nup133 + MO3-nup133 ZDB-PUB-190322-5
- mrb: (quality) mrb<m305> (AB) ZDB-PUB-060503-2; (cystic) mrb<m305> (AB) ZDB-PUB-990105-3
- brca2: (lacks parts or has fewer parts of type pronephric podocyte) brca2<zf1074/zf1074> ZDB-PUB-170607-8; (lacks parts or has fewer parts of type pronephric podocyte) WT + MO3-brca2 ZDB-PUB-170607-8; (lacks all parts of type pronephric glomerulus) brca2<zf1074/zf1074> ZDB-PUB-170607-8; 2 more
- pkd1a: (renal filtration decreased occurrence) pkd1a<zf1067/zf1067> ZDB-PUB-161224-10; (cystic) WT + MO1-pkd1a ZDB-PUB-100330-18
- exoc5: (cilium disorganized) WT + MO1-exoc5 + MO2-exoc5 ZDB-PUB-110517-8
- lama5: (basement membrane structure) WT + CRISPR1-lama5 + CRISPR2-lama5 + CRISPR3-lama5 + CRISPR4-lama5 ZDB-PUB-220519-10
- ctns: (lysosome increased diameter) ctns<sa14661/sa14661> ZDB-PUB-200607-3
- ngfrb: (proximal region decreased amount) WT + MO1-ngfrb ZDB-PUB-201002-200
- inpp5e (inositol polyphosphate-5-phosphatase E): (renal filtration decreased rate) TU + MO1-inpp5e ZDB-PUB-160713-11; (cystic) AB/TU + MO1-inpp5e + MO4-tp53 ZDB-PUB-121010-30
- pap: (quality) pap<m629> (AB) ZDB-PUB-060503-2
- cep120: (dilated) WT + MO1-cep120 ZDB-PUB-141102-1
- jag2b: (multi-ciliated epithelial cell increased amount) WT + MO4-jag2b ZDB-PUB-070212-38; (multi-ciliated epithelial cell increased amount) WT + MO1-jag2b ZDB-PUB-070212-38; (multi-ciliated epithelial cell differentiation increased occurrence) WT + MO5-jag2b ZDB-PUB-160119-4; 1 more
- dbl: (cilium decreased length) dbl<m468/m468> ZDB-PUB-070212-38; (cystic) dbl<m153> (AB) ZDB-PUB-990105-3; (quality) dbl<m153> (AB) ZDB-PUB-060503-2; 7 more
- ruvbl2: (cystic) ruvbl2<hi2394Tg/hi2394Tg> ZDB-PUB-130726-12; (cystic) ruvbl2<hi2394Tg/hi2394Tg> (AB/TU) ZDB-PUB-171109-10; (quality) ruvbl2<hi2394Tg> ZDB-PUB-060503-2; 2 more
- naca (nascent polypeptide associated complex subunit alpha): (absent) naca<t30953/t30953> ZDB-PUB-150929-13
- ble: (cystic) ble<m696> (AB) ZDB-PUB-990105-3; (quality) ble<m696> (AB) ZDB-PUB-060503-2
- dnaaf3: (cystic) WT + MO2-dnaaf3 ZDB-PUB-120306-22; (cystic) WT + MO1-dnaaf3 ZDB-PUB-120306-22
- vangl2: (cystic) WT + MO1-vangl2 ZDB-PUB-130222-10; (cystic) AB + MO3-vangl2 ZDB-PUB-121210-8; (ciliated cell decreased amount) AB + MO3-vangl2 ZDB-PUB-121210-8
- cc2d2a (coiled-coil and C2 domain containing 2A): (cystic) cc2d2a<w38/w38> (AB) ZDB-PUB-081029-16; (cystic) cc2d2a<w38/w38>; li1Tg ZDB-PUB-151021-1
- glcci1a: (glomerular capillary dilated) AB + MO1-glcci1a ZDB-PUB-111011-29
- iqcb1: (cystic) WT + MO3-iqcb1 ZDB-PUB-080902-6
- prickle2b: (cystic) WT + MO1-prickle2b ZDB-PUB-090518-16; (cystic) zf106Tg + MO1-prickle2b ZDB-PUB-110518-11
- prickle1a: (cystic) WT + MO1-prickle1a ZDB-PUB-131024-15
- mib1: (multi-ciliated epithelial cell differentiation increased occurrence) mib1<ta52b/ta52b> ZDB-PUB-160119-4; (cellular quality) mib1<m132/m132> (AB) ZDB-PUB-070212-38
- cxxc5a: (malformed) li1Tg + MO1-cxxc5a (AB/TU) ZDB-PUB-100317-18; (cystic) li1Tg + MO1-cxxc5a (AB/TU) ZDB-PUB-100317-18; (cystic) li1Tg + MO2-cxxc5a (AB/TU) ZDB-PUB-100317-18; 1 more
- acp1: (decreased functionality) WT + MO1-acp1 ZDB-PUB-161207-4; (spatial pattern) WT + MO1-acp1 ZDB-PUB-161207-4
- ift70: (multi-ciliated epithelial cell lacks parts or has fewer parts of type multi-ciliated epithelial cell cilium) ift70<zf359/zf359> ZDB-PUB-140513-128; (cystic) AB/TU + MO2-ift70 ZDB-PUB-070907-22; (cystic) AB/TU + MO1-ift70 ZDB-PUB-070907-22; 6 more
- cxadr: (cystic) AB + MO2-cxadr ZDB-PUB-071210-42; (cystic) AB + MO1-cxadr ZDB-PUB-071210-42
- gon4lb: (increased amount) gon4lb<tu24/tu24> ZDB-PUB-100105-1
- septin15: (cystic) WT + MO1-septin15 ZDB-PUB-140410-21
- ret: (decreased length) zf34Tg + CRISPR1-ret ZDB-PUB-170126-3; (decreased length) zf34Tg + MO3-ret ZDB-PUB-170126-3
- osr2: (cystic) AB + MO1-osr2 ZDB-PUB-061020-6; (decreased size) AB + MO1-osr2 ZDB-PUB-061020-6
- ift122: (cystic) AB/TL + MO1-ift122 ZDB-PUB-100525-17; (cystic) AB/TL + MO2-ift122 ZDB-PUB-100525-17
- glis2a: (cystic) li1Tg + MO2-glis2a + MO4-tp53 ZDB-PUB-150917-8
- gmnc (geminin coiled-coil domain containing): (multi-ciliated epithelial cell differentiation decreased occurrence) gmnc<sq34/sq34> ZDB-PUB-160119-4; (cystic) WT + MO1-gmnc ZDB-PUB-160119-4; (multi-ciliated epithelial cell differentiation decreased occurrence) zf417Tg + MO1-gmnc ZDB-PUB-160119-4; 1 more
- e2f5: (absent) e2f5<sq5716/sq5716> ZDB-PUB-180916-6

Further genes annotated to more specific terms (181):
abrab, abtb1, akr1a1b, aldh1a2, alkbh3, anks3, apol1, arhgef11, armc9, atg5, bbs10, bbs2, bbs5, bbs7, bicc2, bmp2b, bmp4, bmp7a, cacna1c, cby1, cc2d1a, ccm2, ccnc, cd2ap, cdc14aa,
cdc42, cdh17, celsr3, cep131, cep164, cep41, cep70, cfap20, cfap70, clcnk, clvs2, cobl, col4a3, col4a4, dcdc2b, dis3l2, dnm2b, dnmbp, dre-mir-129-2, dstyk, dzip1, dzip1l, e2f4, emp2, emx1,
epob, etfdh, etsrp, fbxo5, foxc1a, foxj1a, fto, gata3, gli2a, gpc4, grk4, grk5l, hand2, hdac5, hey2, hps1, hps3, hps4, hps5, ift74, igf2b, inpp5b, ippk, iqce, iqgap2,
irx2a, irx3b, itga5, jazf1b, kdm4c, kics2, kif3b, kirrel1b, kirrel2, klf2a, lect2.1, llgl2, lmx1ba, lmx1bb, lpar2b, lrp4, lrrk2, mafba, magi2a, magi3b, manba, mcm2, mdm2, mid1ip1b, mmp2,
mtx1a, myo1ca, myo1cb, noto, npas4l, nphs2, npnta, nr5a1a, nudc, ofd1, osbpl7, p4htmb, pacsin2, pals1a, pde6d, pdgfrb, pex13, pip5k1aa, pip5k1ab, pip5k1ca, plce1, pls3, podxl, pou5f3, ppp1r1b,
prkceb, psmd12, ptger2a, ptger4a, ptgs2a, rab36, rabgef1, ralgps1, ran, rapgef2b, rp2, rsph9, sdc3, sec13, sec61a1b, shroom3, shroom4, si:ch211-185a18.2, si:dkey-224e22.2, six2a, six2b, slc12a3, slc34a1a, slc43a1a, slc7a9,
smo, sox32, spint2, srgap2, srgap3, stx16, sulf1, sulf2a, tbx2b, thraa, tjp1a, tmem234, tmem63c, tnnt2a, togaram1, tp53, trim32, trpm7, tspan4a, tspan6, ttc36, ttc39c, ttc9c, upk3b, usp40,
vcana, vegfaa, wdr11, wnt2ba, wt1b, wwtr1
